Gene list: AIDS Dementia Complex
Species: Homo sapiens
Database: Enrichr library Rare Diseases AutoRIF Gene Lists
Set type: genes associated with a disease
Resource: https://amp.pharm.mssm.edu/geneshot/

Genes (107):
ADA AIF1 APOE APP AQP4 ARC BAD BAX BCR BDNF C2 C3 CA1 CA2 CA3 CA4 CASP1 CASP3 CASP8 CASP9 CCL2 CCL3 CCL4 CCL5 CCL7
CCR1 CCR2 CCR3 CCR5 CCR8 CD14 CD163 CD38 CD4 CD40 CD68 CD69 CDK5 CFI CPE CX3CL1 CX3CR1 CXCL10 CXCL12 CXCL8 CXCL9 CXCR2 CXCR3 CXCR4 DDC
E2F1 EBP ERAS FAS FASLG FCGR3B GFAP GLA GPI GPR15 GPX1 GSK3B HDAC2 HP ICAM1 IGF1R IL10 IL18 IL1B IL6 JAK2 KY MAP2 MBP MIP
MKI67 MSC MSN NGF NOS2 NOTO PCNA PI3 PIP PLAUR PML PRKN PTGS2 RELA RHO RIDA S100B SNAP25 SOD1 SRC SRI STAM STAT1 STS TAT
TERT TG TGFB1 TJP1 TNF TNFSF10 VIM
